MYLA
Homo sapiens, Enrichr library DepMap CRISPR GeneDependency CellLines 2023

Set type: genes whose CRISPR knockout reduces the fitness of a cancer cell line
Resource: https://depmap.org/

Genes (491):
ADH5, ADRM1, ADSS2, AGAP9, AK2, ALAS1, ALDH18A1, ANKRD65, ANXA8L1, APBA2, AQP12B, AQP7, ARF1, ARF6, ARMC10, ARMC5, ARMH3, ARPP19, ATG4D, ATIC, ATP1B3, ATP23, ATP5MG, ATP5MGL, ATXN10,
ATXN7L3, AURKAIP1, BAP1, BARD1, BCL11B, BCS1L, BET1, BRAP, BRCA1, BRD2, BRI3, BRMS1, BTAF1, C18ORF21, C1orf122, C1orf162, C1orf74, C1QTNF9B, C20orf144, C9orf78, CA5A, CABP7, CAD, CAMLG, CAND1,
CBFB, CCDC12, CCDC137, CCDC43, CCL4, CCND2, CCNT1, CD2BP2, CDC42SE1, CDH26, CDIN1, CDK6, CEND1, CENPP, CENPX, CEP135, CEP152, CEP43, CEP55, CHCHD3, CHD8, CHKA, CHTF18, CHTF8, CHUK,
CIAO2A, CIP2A, CIRSR, CITED4, CLCC1, CMTR2, CNN2, CNOT2, CNPY2, CNTNAP1, COA5, COA6, COASY, COG2, COG7, COIL, COQ10B, COQ2, COX10, COX4I1, COX5B, COX6C, COXFA4, CPOX, CRAMP1,
CRIPT, CRLF3, CSDE1, CTBP2, CTDNEP1, CTXN1, CUL2, CWC25, CYC1, DAZAP1, DDX28, DDX31, DDX39A, DHODH, DHX30, DHX35, DHX40, DIDO1, DLST, DNAJA1, DNAJB6, DNLZ, DPY30, DROSHA, DSCC1,
DSTN, DUXA, DYRK1A, E2F3, EARS2, EEF1AKMT3, EEFSEC, EFR3A, EIF2AK4, EIF4H, ELAVL1, ELOF1, EP300, ERCC6L, EXOC4, EZH2, FAAP24, FADD, FAM222B, FAM91A1, FANCM, FBLIM1, FOXD4L5, FPGS, FUBP1,
FURIN, G6PD, GALNT6, GAN, GART, GATA3, GATAD2A, GCN1, GCSH, GEN1, GET4, GFM1, GLMN, GLRX, GLS, GMNN, GOLGA8N, GPATCH1, GPR151, GTSE1, H2BC26, H4C1, H4C9, HAPLN2, HAPSTR1,
HBS1L, HCRTR1, HK2, HNRNPA1L2, HNRNPA2B1, HUS1, IDH3A, IGF1R, IGLON5, IKBKB, IKBKG, IL2RA, IL2RB, IL2RG, IMMT, IMPDH2, INHBE, INS, INTS10, INTS13, INTS14, INTS15, IPMK, IPO5, IPPK,
IREB2, IRF4, ISCA1, ITPK1, JAK1, JAK3, KATNB1, KDM8, KIF14, KIF18B, KIF2C, KIFBP, KLF16, KLHL8, KMT2B, KNTC1, KPNA2, KPNA6, KRABD5, KRTAP10-11, KRTAP10-9, KRTAP17-1, KRTAP4-3, KRTAP4-9, KRTAP5-1,
KRTAP5-3, KRTAP9-6, LAGE3, LCE1B, LCN10, LENG1, LENG8, LGALS9B, LIG1, LIN54, LLPH, LRRC37A2, LRRC37A3, LYSET, MAF1, MALL, MAP1LC3B, MAP1LC3B2, MAP3K4, MAPRE1, MARCHF5, MCPH1, MDM2, MDM4, MED10,
MED7, MEIS3, MEN1, MGAT1, MICOS10, MICOS13, MIX23, MMP25, MPV17L2, MRE11, MRPL13, MRPL14, MRPL15, MRPL19, MRPL2, MRPL23, MRPL3, MRPL46, MRPL47, MRPL58, MRPS15, MRPS17, MRPS18B, MRPS18C, MRPS2,
MRPS25, MRPS27, MRPS35, MRPS6, MTA2, MTG1, MTHFD2, MYB, MYBL2, MZT2A, NAA30, NACA2, NAMPT, NANS, NCOA4, NDRG3, NDUFA10, NDUFA13, NDUFA2, NDUFB4, NDUFB8, NDUFC1, NDUFS2, NFRKB, NME2,
NMNAT1, NPEPPS, NSMCE1, NSMCE2, NSMCE4A, NXT1, OGA, OR1E2, OR51M1, ORC3, OTUB1, PALB2, PAN2, PARS2, PDCD6IP, PDSS2, PFAS, PHF12, PHGR1, PHIP, PI4KB, PIAS4, PNISR, PNKP, POLE3,
POLR1G, POT1, PPCS, PPHLN1, PPM1D, PPP2R2A, PRCC, PRKRIP1, PROCA1, PRPF39, PRR12, PRR7, PSMF1, PSMG1, PTAR1, PTCD1, PTPN2, PUM3, QRSL1, RAB1A, RAB6A, RAB7A, RANBP1, RANBP3, RARS2,
RB1CC1, RBIS, RBM33, RELA, RELB, REV3L, RFK, RHOA, RHOT1, RMI2, RNASEH2A, RNASEH2C, RNF123, RNF168, RNF31, RPL22L1, RPP25L, RPUSD4, RRAGA, RTTN, SAFB, SCAF1, SCARF1, SCRN2, SCRT1,
SCYL1, SDHA, SDHAF2, SDHB, SEC23IP, SEPHS2, SEZ6, SFXN1, SH3GL1, SHMT2, SINHCAF, SIRT1, SLC16A1, SLC1A5, SLC20A1, SLC25A32, SLC25A5, SLC25A51, SLC3A2, SLC4A7, SLC52A2, SLC6A8, SLC7A1, SLC7A5, SMARCC1,
SMS, SOX10, SPEN, SPMAP1, SPTLC2, SPTSSA, SRM, SSBP3, STAG1, STUB1, SUCO, SUSD4, SUZ12, SYNCRIP, TACC3, TADA1, TADA3, TAF11, TAF13, TAF5L, TAF6L, TBC1D31, TBL1XR1, TCERG1, TEDC1,
TEFM, THOC6, THRAP3, TIAL1, TIGD5, TKT, TMEM147, TMEM41B, TMIGD1, TMSB10, TMX2, TOR2A, TPRKB, TRAM1L1, TRAPPC12, TRAPPC13, TRAPPC2L, TRAPPC9, TRIP13, TRIP6, TRIR, TRMT10C, TRNAU1AP, TSC22D2, TSEN34,
TTLL5, TUBD1, TUBE1, TUFM, TWF1, UBE2O, UMPS, UNC119, UNC50, UPF3B, UQCR10, UQCR11, UQCRB, USF2, USP17L10, USP34, UTP14A, VKORC1L1, VPS16, VPS45, VPS4A, VPS52, VPS54, WDR26, XRCC2,
YJEFN3, YPEL3, ZBTB2, ZBTB7A, ZC3H10, ZC3H13, ZC3H3, ZDHHC24, ZKSCAN5, ZNF217, ZNF236, ZNF414, ZNF468, ZNF593, ZNF98, ZW10
